Organism: Danio rerio
Source: Alliance of Genome Resources curated wild-type expression
Aspect: zebrafish anatomy

Genes expressed here (7):
- lhx4 (LIM homeobox 4): (Pharyngula:Prim-5, immunohistochemistry) PMID:25231761
- vsx2 (visual system homeobox 2): (Pharyngula:Prim-5, RNA in situ) PMID:18680739; (Pharyngula:Prim-5, RNA in situ) PMID:26056227; 5 more
- lhx3 (LIM homeobox 3): (Pharyngula:Prim-5, immunohistochemistry) PMID:25231761; (Segmentation:14-19 somites, immunohistochemistry) PMID:25231761
- slc17a7a (solute carrier family 17 member 7a): (Pharyngula:Prim-5, RNA in situ) PMID:23122226
- slc17a6b (solute carrier family 17 member 6b): (Pharyngula:Prim-5, RNA in situ) PMID:18680739; (Pharyngula:Prim-5, RNA in situ) PMID:23122226
- vsx1 (visual system homeobox 1 homolog, chx10-like): (Segmentation:20-25 somites, RNA in situ) PMID:18680739; (Segmentation:14-19 somites, RNA in situ) PMID:18680739; 3 more
- slc17a6a (solute carrier family 17 member 6a): (Pharyngula:Prim-5, RNA in situ) PMID:23122226; (Pharyngula:Prim-5, RNA in situ) PMID:18680739

Structure: CiD
A interneuron of the spinal cord with an ipsilateral axon that extends ventral to the Mauthner axon then turns dorsally  and caudally and sometimes has a minor ascending branch.
Identifier: ZFA:0005233
Synonyms: circumferential descending interneuron; commissural descending interneurons
Parent terms: is a spinal cord interneuron
